ZNF750 (zinc finger protein 750)
Homo sapiens, ChEA3 tissue library, retina

Content: genes co-expressed with the factor in samples of this tissue

Co-expressed genes (300):
EVPL, ST14, CRYBA1, HCAR3, COL17A1, KRT24, KRT5, CRYBB2, CRYBA2, HCAR2, CCL21, CSTA, CRYGS, CRYBA4, MIP, GJA3, APOD, BFSP1, CRYBB3, S100A14, IL1RN, GJA8, CRYBB1, GJB2, BFSP2,
GPR15LG, MMP10, CLCA2, GNA15, S100A9, CHI3L2, LYVE1, KIAA0040, MUC21, UPK1B, CALML5, TACSTD2, DSG3, LAD1, MMP3, LYPD3, UPK3BL1, EHF, TMEM114, AQP5, AQP7P5, IGHV4-55, MYOC, CHI3L1, APOBEC3A,
TMPRSS11D, ESRP1, KRT12, LGSN, SCEL, KRT14, CAMP, ADH7, TMEM100, MARCO, PLA2G2A, DMRTA2, ALOX15B, XDH, AL031664.1, SAA1, CALML3, HSD11B1, LGALS7B, FOXE3, LGALS7, LIM2, ANGPTL7, SERPINB3, CRYGB,
CRNN, TNS4, MPZL2, RP11-511B23.4, GJB6, CSF3, FGFBP1, IL20RB, OVOL1, LY6D, SPRR3, FAM20A, ETNPPL, CRYGD, KRT16P4, CRCT1, EMILIN2, CEACAM6, IGHV1-58, SPRR1A, SPRR2A, SPRR1B, KRT16, KRT6C, DEFB4A,
KRT6A, LENEP, DEFB4B, KERA, OR4A12P, RP11-597M17.2, CLCA4, KRT6B, RBBP8NL, TRAV8-4, SPRR2E, TRBJ1-4, MT1CP, RARRES1, CLDN8, OR4A16, CTC-518B2.8, IGHV3-65, CEACAM5, SPRR2D, IGHV3OR16-8, TGM1, RP11-96J19.1, IL18RAP, SERPING1,
CBLC, RSPO4, DSG1, MS4A4A, MRC1, PI3, AEBP1, AQP3, KRT3, TMPRSS4, CH17-212P11.5, KRT17, OR7C1, HCG22, POU5F1P7, TP63, AC007742.3, ELOCP26, C1orf116, CXCL17, RP11-483E23.5, FABP5P7, SAA2, YWHAEP7, KRT13,
RNASEH2CP1, VIT, VGLL1, FAM3D, KRTDAP, GJB5, LMX1B, NAMPT, PRYP4, BOLA3P2, AL365273.1, TRAV20, UGT1A3, ITGB6, IFITM1, SLC34A2, CLDN17, CD209, SIGLEC7, FABP5, CRYGA, NOD2, S100A2, RP11-123G9.1, GPHB5,
MT1A, SLC6A14, PTK6, DSC3, SCARA5, SPINK5, C6orf15, CERS3, IGHV1-45, RP11-380D15.2, ALDH3A1, PERP, SLPI, RASSF5, IRF6, EDN3, BICDL2, RAB28P3, AGR2, DEFB1, MFSD6L, TGFB3, TSPAN1, SLURP1, TMEM273,
SPATA20P1, CAPNS2, TRIM29, RP11-552J9.1, FMO2, PLVAP, CNFN, GPR87, MLANA, IGHV4-34, IRF4, FOLR2, CRISPLD2, BATF, IVL, VCAM1, CFB, AC087499.9, SOX1, OPTC, F13A1, RGS2, SCNN1A, GALNT3, HGD,
MYH11, EMP1, PPL, RHOU, CD163, DUOXA1, VAMP8, DCN, ELF3, DSP, FKBP5, CEACAM4, PRX, ZNF886P, IL20RA, B3GNT3, AQP9, F5, HSPA2, FAT2, RP11-147B8.3, KRT15, MMP27, NTN1, ABCA12,
OTOP2, COMP, SYT8, SPRR2B, SYNPO2, GRHL1, CPAMD8, VN1R64P, TRAV28, IGHV3-33, MSMB, SPRR2G, PROM2, GBP2, RP11-244E17.1, UNC93A, KLF5, SIGLEC12, TMIE, RPS23P8, SULT2B1, P2RY14, CH507-152C13.3, ADRA2A, LSP1,
S100A8, XKRYP3, C1QA, SDR16C5, OMD, IGKV2-30, CTD-2515C13.1, SCUBE1, CXCL14, ERICH5, ALOX5, FP325317.1, IRAG1, RASSF6, ALDH1A1, THBS4, MAFB, PITX2, C1QB, CCKAR, NECTIN4, KLK5, VENTXP5, CCL23, STEAP4
